Experiment (factor, PMID, method, cell type, species): IRF1 21803131 CHIPSEQ MONOCYTES HUMAN
Species: Homo sapiens
Database: ChEA3, literature ChIP-seq library
Content: genes bound by the factor in one published ChIP-seq study

Putative targets (316):
ABCA12, ABCC11, ABHD6, ACBD5, ACP2, ACSL5, ACTN1, ACTR3BP2, AFF2, AMOT, ANKEF1, ANKRD29, ANTXR1, APOBEC3B, APOBEC3C, APOBEC3D, APOBEC3F, APOBEC3G, APOL1, APOL2, APOL4, APOL6, AQP1, AQP8, ARL9,
ARMC3, ATF5, B2M, BATF, BDNF, BRD7, BST2, BTN3A3, C1QTNF7, C2CD2, CALHM6, CAMK2G, CASP7, CCNT1, CD209, CD274, CDC42SE2, CEACAM1, CLASRP, CLCN4, CLVS1, CMAHP, CNDP2, CNTN4, CPA5,
CPXCR1, CRKL, CSF2RA, CTSL3P, CYB561, CYLD, DCAF6, DCN, DDX60, DHX15, DHX58, DTNA, DTX3L, DUSP4, E2F5, ECE1, ECHS1, ECPAS, EDARADD, EEF2, ENTPD1, ENTREP3, EPSTI1, ERAP1, ERAP2,
ESR2, ETS1, F5, FAM111A, FASTKD5, FBXL16, FCGR1CP, FGF1, FGFR4, FKBP6, FLI1, FLT3LG, FMR1, GBP1, GHITM, GIMAP2, GJD3, GK2, GLRX, GNA13, GPHRB, GRIK5, GSDMB, GSDMD, H3C11,
HAVCR1, HBD, HERC2P7, HHLA2, HIBADH, HLA-H, HNRNPH2, HNRNPL, HSDL2, HTR3D, ID2B, IFI35, IFI44, IFIT1, IFIT2, IFIT3, IFNL1, IFNW1, IFT74, IKZF4, IL12RB1, IL15, IL18BP, IL4I1, INGX,
INPP4A, IPCEF1, IRF2, ISG15, JDP2, KIAA1191, KLRD1, KRTAP20-4, L3MBTL4, LEF1, LEUTX, LGI4, LIMS2, LIPC, LMO7, LPCAT4, LSG1, LUZP4, LYZL6, MAB21L2, MAPK10, MCCC1, MCM9, MDGA1, MDK,
MIR1282, MIR203A, MIR30E, MIR4278, MIR548K, MIR942, MITF, MMAA, MOB3C, MOV10, MPC2, MS4A3, MTMR14, MTUS1, NDUFC1, NEDD1, NLRC5, NMI, NOD1, NPHS2, NR1H3, NR4A3, NRAP, NUB1, NUP62,
OAS3, OAZ1, OGFR, OPTN, OR2W3, OR4S2, OR56A3, OR5AK4P, OR6A2, OR7G3, P2RY12, PAK3, PANX1, PARP10, PARP14, PARP3, PARP4, PARP9, PCDH18, PCGF5, PCNA, PDGFRB, PGK1, PHF3, PKIB,
PLA2G2D, PLAAT2, PLAAT4, PLS1, POGLUT3, PPM1E, PRKD2, PRKY, PRRC2C, PRRG4, PRSS41, PSEN1, PSMB8, PSMB9, PSME1, PSME2, PYCARD, RAPGEF2, RBCK1, RBM25, RBM41, RCC2, RHOJ, RNF139, RNF31,
SAMD9, SCAMP1, SCN11A, SDC2, SEC16B, SEMA3E, SERPINB7, SERPINB9P1, SHOX, SHQ1, SLC13A1, SLC15A3, SLC25A22, SLC5A11, SNORD12C, SNORD44, SNORD78, SNORD79, SNORD82, SOCS1, SP110, SP140L, SPHAR, SPINK1, STON2,
STRIP1, SULF1, TAAR5, TAB3, TAP1, TAP2, TAPBP, TAPBPL, TARDBP, TAS2R10, TBC1D1, TBX1, TCF7L2, TENM4, TFAP2A, TIMP3, TLR3, TMEM140, TMEM174, TMEM67, TMTC1, TNFRSF14, TNFSF13B, TNS3, TP63,
TRIM21, TRIM26, TRIM34, TRIM44, TRIM5, TRIM50, TRIM73, TRIM74, TSC22D2, UBA7, UBE2L6, UBOX5, UBR1, UGT1A10, UGT1A8, UGT1A9, UMODL1, USF1, UTRN, VPS54, VWA3B, WARS1, WDR25, WDR49, WLS,
XPO6, ZBP1, ZBTB20, ZBTB32, ZEB2, ZFAS1, ZFHX3, ZFP37, ZNF462, ZNF484, ZNF493, ZNF518A, ZNF566, ZNF583, ZNFX1, ZSCAN31
